mesenchyme of metanephros
Mus musculus, Alliance of Genome Resources curated wild-type expression

Identifier: EMAPA:36437
Parent terms: part of metanephros
Aspect: anatomical structure

Genes expressed here (269):
- Acadm: (TS23, RNA in situ) PMID:18346943
- Ace2: (TS20, immunohistochemistry) PMID:22289845
- Acvr2b: (TS22, RNA in situ) PMID:12729564; (TS20, RNA in situ) PMID:12729564
- Adam12: (TS23, RNA in situ) PMID:21267068
- Adamts9: (TS25, RNA in situ) PMID:15939373; (TS23, RNA in situ) PMID:15939373
- Agt: (TS22, immunohistochemistry) PMID:12657564
- Agtr1a: (TS24, immunohistochemistry) PMID:12657564; (TS20, immunohistochemistry) PMID:12657564
- Agtr1b: (TS20, immunohistochemistry) PMID:12657564; (TS24, immunohistochemistry) PMID:12657564
- Agtr2: (TS21, RNA in situ) PMID:10024874; (TS20, RNA in situ) PMID:7731139; 3 more
- Aldh1a2 (aldehyde dehydrogenase family 1, subfamily A2): (TS20, RNA in situ) PMID:15342483; (TS22, RNA in situ) PMID:15342483; 1 more
- Angpt1 (angiopoietin 1): (TS26, RNA in situ) PMID:10446940
- Apcdd1: (TS21, RNA in situ) PMID:15465500
- Arf6: (TS21, RNA in situ) PMID:21069828
- Atf4: (TS23, RNA in situ) PMID:18346943
- Atp6v1b1: (TS23, RNA in situ) PMID:21267068
- Bcl2: (TS20, immunohistochemistry) PMID:8030757
- Bmp2: (TS19, RNA in situ) PMID:9056639
- Bmp4: (TS22, RNA in situ) PMID:12399320; (TS21, RNA in situ) PMID:9056639; 1 more
- Bmp6: (TS21, RNA in situ) PMID:9056639
- Bmp7: (TS22, knock-in reporter) PMID:16154126; (TS19, RNA in situ) PMID:9056639; 5 more
- Bmpr1a: (TS20, RNA in situ) PMID:7750489
- Boc: (TS22, RNA in situ) PMID:11891987; (TS24, RNA in situ) PMID:11891987; 2 more
- Brwd1 (bromodomain and WD repeat domain containing 1): (TS20, immunohistochemistry) PMID:12889071
- Bsg: (TS23, RNA in situ) PMID:9639355; (TS21, RNA in situ) PMID:9639355
- Ccl27a: (TS23, RNA in situ) PMID:18346943
- Ccn4: (TS23, RNA in situ) PMID:21267068
- Cd2ap: (TS25, immunohistochemistry) PMID:18177421; (TS23, RNA in situ) PMID:9365514; 1 more
- Cd55b: (TS23, RNA in situ) PMID:21267068
- Cdh11: (TS22, RNA in situ) PMID:7750649
- Cdh4: (TS25, immunohistochemistry) PMID:9224674; (TS20, immunohistochemistry) PMID:9224674
- Cdkn1c: (TS21, immunohistochemistry) PMID:11677056
- Ceacam1: (TS23, immunohistochemistry) PMID:8896983
- Cer1: (TS20, RNA in situ) PMID:22114682
- Chrdl1: (TS21, RNA in situ) PMID:11118896
- Chst2: (TS23, RNA in situ) PMID:18346943
- Cited1 (Cbp/p300-interacting transactivator with Glu/Asp-rich carboxy-terminal domain 1): (TS20, immunohistochemistry) PMID:23308048; (TS23, knock-in reporter) PMID:17615577; 1 more
- Cited2: (TS23, knock-in reporter) PMID:17615577; (TS23, RNA in situ) PMID:17615577
- Col4a1 (collagen, type IV, alpha 1): (TS20, RNA in situ) PMID:8359228
- Crabp1: (TS20, RNA in situ) PMID:1333403; (TS22, RNA in situ) PMID:1333403
- Crim1: (TS20, RNA in situ) PMID:11084657
- Crispld2: (TS20, RNA in situ) PMID:17670908; (TS21, immunohistochemistry) PMID:17670908; 2 more
- Ctnnb1: (TS20, immunohistochemistry) PMID:20514292
- Ctnnbip1 (catenin beta interacting protein 1): (TS20, immunohistochemistry) PMID:17803964; (TS21, immunohistochemistry) PMID:17803964
- Cux1: (TS21, RNA in situ) PMID:8840273
- Dach1: (TS24, immunohistochemistry) PMID:11543628
- Dchs1: (TS22, RNA in situ) PMID:16059920
- Dll1: (TS23, RNA in situ) PMID:10473134
- Dnaaf2: (TS23, RNA in situ) PMID:21267068
- Dstyk: (TS21, immunohistochemistry) PMID:35216141; (TS23, immunohistochemistry) PMID:35216141
- Eaf2: (TS23, RNA in situ) PMID:14517999
- Eda2r: (TS21, immunohistochemistry) PMID:40650197
- Efnb2: (TS20, knock-in reporter) PMID:11729236
- Egfr: (TS22, RNA in situ) PMID:15965977
- Emc8 (ER membrane protein complex subunit 8): (TS23, RNA in situ) PMID:21267068
- Emg1 (EMG1 N1-specific pseudouridine methyltransferase): (TS19, RNA in situ) PMID:20858271; (TS21, RNA in situ) PMID:20858271; 1 more
- Emilin1: (TS21, RNA in situ) PMID:12475644
- Emx2: (TS20, RNA in situ) PMID:9165114
- Erg: (TS23, RNA in situ) PMID:10704859; (TS21, RNA in situ) PMID:10704859; 1 more
- Esrrg: (TS24, immunohistochemistry) PMID:21138943; (TS20, immunohistochemistry) PMID:21138943; 2 more
- Etl4: (TS20, knock-in reporter) PMID:9706697
- Etv1: (TS26, RNA in situ) PMID:9285689
- Etv5: (TS26, RNA in situ) PMID:9285689
- Eya1: (TS25, RNA in situ) PMID:9020840; (TS22, RNA in situ) PMID:9020840; 1 more
- Fat4: (TS22, RNA in situ) PMID:16059920
- Fbln1 (fibulin 1): (TS21, RNA in situ) PMID:8850569
- Fgf13 (fibroblast growth factor 13): (TS22, RNA in situ) PMID:9232594
- Fgfr1: (TS24, RNA in situ) PMID:1315677; (TS20, RNA in situ) PMID:1667382; 3 more
- Fgfr2: (TS23, immunohistochemistry) PMID:35216141; (TS21, immunohistochemistry) PMID:35216141
- Flt4: (TS20, RNA in situ) PMID:9012504
- Fmn1: (TS20, RNase protection) PMID:7517224; (TS21, RNase protection) PMID:7517224
- Fn1: (TS24, immunohistochemistry) PMID:2440899; (TS19, immunohistochemistry) PMID:3048972; 1 more
- Foxc1: (TS20, RNA in situ) PMID:10704385; (TS20, RNA in situ) PMID:9545561
- Foxc2: (TS21, RNA in situ) PMID:8325367; (TS20, RNA in situ) PMID:9545561; 1 more
- Foxd1: (TS19, immunohistochemistry) PMID:28535371; (TS21, RNA in situ) PMID:12591246
- Foxl1: (TS20, RNA in situ) PMID:8674414
- Frem1: (TS22, RNA in situ) PMID:17240369
- Frs2: (TS22, RNA in situ) PMID:15094036
- Fus: (TS21, RNA in situ) PMID:12950080
- Gdf11: (TS20, RNA in situ) PMID:12729564; (TS22, RNA in situ) PMID:12729564
- Gdnf: (TS24, immunohistochemistry) PMID:23537899; (TS21, RNA in situ) PMID:8657308; 12 more
- Gfra3: (TS21, RNA in situ) PMID:9448325
- Gja1 (gap junction protein, alpha 1): (TS20, immunohistochemistry) PMID:1425357
- Gli1 (GLI-Kruppel family member GLI1): (TS23, RNA in situ) PMID:12385751
- Gli2: (TS23, RNA in situ) PMID:12385751
- Glis1: (TS21, RNA in situ) PMID:12385751
- Gpc1: (TS21, immunohistochemistry) PMID:9438425
- Gpc3: (TS21, RNA in situ) PMID:11180950; (TS26, RNA in situ) PMID:11180950; 1 more
- Gpx2: (TS26, RNA in situ) PMID:21323725; (TS24, RNA in situ) PMID:21323725
- Gpx3: (TS21, immunohistochemistry) PMID:21948268; (TS25, immunohistochemistry) PMID:21948268
- Grb10: (TS22, immunohistochemistry) PMID:12829789; (TS22, RNA in situ) PMID:12829789
- Gsdmd: (TS22, RNA in situ) PMID:10322635; (TS20, RNA in situ) PMID:10322635; 1 more
- H1f10: (TS23, immunohistochemistry) PMID:28766996
- Hgf: (TS22, RNA in situ) PMID:8408200; (TS22, immunohistochemistry) PMID:7822413; 1 more
- Hmcn1: (TS22, RNA in situ) PMID:34504132
- Hmga1: (TS20, RNA in situ) PMID:8957086
- Hmga2: (TS21, immunohistochemistry) PMID:30654938
- Hmgn2: (TS19, RNA in situ) PMID:11683498; (TS25, RNA in situ) PMID:11683498
- Hoxa10: (TS20, RNA in situ) PMID:7862151; (TS22, RNA in situ) PMID:7862151; 1 more
- Hoxa11: (TS21, knock-in reporter) PMID:18942146; (TS20, knock-in reporter) PMID:18942146; 3 more
- Hoxa5: (TS22, RNA in situ) PMID:10030592
- Hoxb9: (TS20, RNA in situ) PMID:15042701; (TS21, RNA in situ) PMID:15042701; 1 more
- Hoxc10 (homeobox C10): (TS21, RNA in situ) PMID:15042701; (TS21, RNA in situ) PMID:11493536; 5 more
- Hoxc11: (TS25, RNA in situ) PMID:15042701; (TS23, RNA in situ) PMID:15042701; 6 more
- Hoxc4: (TS25, RNA in situ) PMID:15042701; (TS21, RNA in situ) PMID:15042701; 2 more
- Hoxc5: (TS23, RNA in situ) PMID:15042701; (TS25, RNA in situ) PMID:15042701; 2 more
- Hoxc6: (TS20, RNA in situ) PMID:15042701; (TS25, RNA in situ) PMID:15042701; 2 more
- Hoxc8: (TS21, RNA in situ) PMID:15042701; (TS25, RNA in situ) PMID:15042701; 2 more
- Hoxc9: (TS21, RNA in situ) PMID:15042701; (TS25, RNA in situ) PMID:15042701; 2 more
- Hoxd10: (TS21, RNA in situ) PMID:11493536; (TS21, RNA in situ) PMID:15042701
- Hoxd11 (homeobox D11): (TS21, RNA in situ) PMID:11493536
- Hoxd12: (TS21, RNA in situ) PMID:11493536; (TS21, RNA in situ) PMID:15042701; 3 more
- Hs6st2: (TS22, RNA in situ) PMID:15499561
- Id1 (inhibitor of DNA binding 1, HLH protein): (TS24, RNA in situ) PMID:8922523
- Id2: (TS20, RNA in situ) PMID:7637581; (TS24, RNA in situ) PMID:8922523
- Id3: (TS24, RNA in situ) PMID:8922523
- Igfbp5: (TS24, immunohistochemistry) PMID:28366834
- Ilk: (TS21, immunohistochemistry) PMID:15831470
- Itga8: (TS24, immunohistochemistry) PMID:9054500; (TS21, immunohistochemistry) PMID:40101650; 4 more
- Itga9 (integrin alpha 9): (TS24, immunohistochemistry) PMID:22654117
- Itgb1: (TS22, immunohistochemistry) PMID:9013328
- Itgb5: (TS21, RNA in situ) PMID:11936189
- Kif26b: (TS22, immunohistochemistry) PMID:22768111
- Kmt2c: (TS22, RNA in situ) PMID:16459028
- Lef1 (lymphoid enhancer binding factor 1): (TS22, RNA in situ) PMID:8223271
- Limk1: (TS21, immunohistochemistry) PMID:21167960; (TS26, immunohistochemistry) PMID:21167960; 2 more
- Lmx1b (LIM homeobox transcription factor 1 beta): (TS23, RNA in situ) PMID:9590288
- Lrrtm1: (TS23, RNA in situ) PMID:21267068
- Lzts3: (TS26, RNA in situ) PMID:21949185
- Mapk1: (TS23, immunohistochemistry) PMID:35216141; (TS21, immunohistochemistry) PMID:35216141
- Mapk3: (TS23, immunohistochemistry) PMID:35216141; (TS21, immunohistochemistry) PMID:35216141
- Mdk: (TS22, immunohistochemistry) PMID:7867507; (TS21, immunohistochemistry) PMID:7867507
- Mdm2: (TS21, RNA in situ) PMID:21420949; (TS20, RNA in situ) PMID:21420949
- Meis2: (TS21, RNA in situ) PMID:9337137
- Meox2: (TS20, immunohistochemistry) PMID:9118475
- Met: (TS22, RNA in situ) PMID:7822413; (TS19, RT-PCR) PMID:7822413; 1 more
- Mfng: (TS25, RNA in situ) PMID:12971992
- Mid1 (midline 1): (TS22, RNA in situ) PMID:9467009; (TS24, RNA in situ) PMID:9467009
- Mmp14: (TS25, immunohistochemistry) PMID:9648071; (TS21, immunohistochemistry) PMID:9648071; 1 more
- Mmp2: (TS22, RNA in situ) PMID:1373140
- Mtor: (TS21, immunohistochemistry) PMID:35216141; (TS23, immunohistochemistry) PMID:35216141
- Mycn: (TS22, RNA in situ) PMID:7990960; (TS20, RNA in situ) PMID:7990960; 1 more
- Ncam1: (TS20, immunohistochemistry) PMID:3048972
- Nedd4: (TS22, immunohistochemistry) PMID:22768111; (TS22, RNA in situ) PMID:22768111
- Neo1 (neogenin): (TS22, immunohistochemistry) PMID:16552762
- Nfia: (TS25, RNA in situ) PMID:17530927; (TS24, RNA in situ) PMID:17530927
- Ngfr: (TS21, immunohistochemistry) PMID:9054500
- Nid1: (TS20, RNA in situ) PMID:8359228; (TS22, RNA in situ) PMID:7925005; 4 more
- Nid2: (TS22, RNA in situ) PMID:12243745; (TS21, immunohistochemistry) PMID:12243745
- Notch1: (TS21, RNA in situ) PMID:15882997
- Notch2: (TS21, RNA in situ) PMID:15882997
- Nphs1: (TS23, immunohistochemistry) PMID:35216141
- Npnt: (TS23, RNA in situ) PMID:11470831
- Nppc: (TS25, RNA in situ) PMID:12475749
- Nr2f2: (TS23, RNA in situ) PMID:7626501
- Nrg1 (neuregulin 1): (TS21, RNA in situ) PMID:8302832
- Nrtn: (TS21, RNA in situ) PMID:9448325
- Nup210: (TS22, immunohistochemistry) PMID:14697343
- Osr1: (TS19, knock-in reporter) PMID:16790474; (TS23, RNA in situ) PMID:21821672
- Osr2: (TS22, RNA in situ) PMID:11520675
- P3h3: (TS21, RNA in situ) PMID:18798549
- Pald1: (TS22, immunohistochemistry) PMID:22354871; (TS22, knock-in reporter) PMID:22354871
- Palld: (TS22, RNA in situ) PMID:18924229
- Pax2: (TS20, RNA in situ) PMID:12783789; (TS20, RNA in situ) PMID:1977574; 17 more
- Pax3 (paired box 3): (TS20, immunohistochemistry) PMID:18666806; (TS23, immunohistochemistry) PMID:18666806; 1 more
- Pax8: (TS21, RNA in situ) PMID:1723950
- Pbx1 (pre B cell leukemia homeobox 1): (TS22, immunohistochemistry) PMID:12591246; (TS19, immunohistochemistry) PMID:12591246; 2 more
- Pbx3: (TS22, RNA in situ) PMID:16434237
- Pcdh15: (TS22, RNA in situ) PMID:11429292
- Pcdh19: (TS20, RNA in situ) PMID:16682261
- Pcna (proliferating cell nuclear antigen): (TS20, immunohistochemistry) PMID:15342483; (TS22, immunohistochemistry) PMID:15342483
- Pdgfc: (TS23, immunohistochemistry) PMID:11744381; (TS24, immunohistochemistry) PMID:11744381
- Pdgfra: (TS21, immunohistochemistry) PMID:9199674; (TS22, immunohistochemistry) PMID:25884589; 2 more
- Pkd1: (TS23, knock-in reporter) PMID:11593033; (TS26, knock-in reporter) PMID:11593033; 2 more
- Pknox2: (TS20, immunohistochemistry) PMID:12412021
- Podn: (TS23, RNA in situ) PMID:21267068
- Postn: (TS20, immunohistochemistry) PMID:21855915
- Prkci: (TS22, RNA in situ) PMID:16931174
- Ptch1: (TS22, RNA in situ) PMID:12399320
- Ptma: (TS26, RNA in situ) PMID:8866647
- Ptn: (TS21, immunohistochemistry) PMID:7867507
- Pygo1: (TS26, immunohistochemistry) PMID:17425782
- Pygo2 (pygopus 2): (TS26, immunohistochemistry) PMID:17425782
- Qsox1: (TS21, immunohistochemistry) PMID:18034316; (TS24, immunohistochemistry) PMID:18034316
- Rapgef5: (TS20, RNA in situ) PMID:31163262; (TS22, RNA in situ) PMID:31163262; 2 more
- Rara: (TS22, RNA in situ) PMID:10021334
- Rarb: (TS20, RNA in situ) PMID:10021334
- Ren2: (TS23, RNA in situ) PMID:21267068
- Rfng: (TS25, RNA in situ) PMID:12971992
- Rhbdf1 (rhomboid 5 homolog 1): (TS22, RNA in situ) PMID:15965977
- Rian: (TS23, RNA in situ) PMID:21855964; (TS23, RNA in situ) PMID:21305344
- Rras: (TS23, immunohistochemistry) PMID:16467383; (TS21, immunohistochemistry) PMID:16467383
- Rras2: (TS21, immunohistochemistry) PMID:16467383; (TS23, immunohistochemistry) PMID:16467383
- Rspo1 (R-spondin 1): (TS22, RNA in situ) PMID:17041600
- Saa2: (TS22, immunohistochemistry) PMID:19321596
- Sall1: (TS21, RNA in situ) PMID:11231076; (TS21, RNA in situ) PMID:12482961; 1 more
- Sall2: (TS21, RNA in situ) PMID:12482961
- Sct: (TS22, RNA in situ) PMID:15661652; (TS22, immunohistochemistry) PMID:15661652
- Sdc1 (syndecan 1): (TS23, RNA in situ) PMID:1644217; (TS20, RNA in situ) PMID:1644217
- Sdc2: (TS21, immunohistochemistry) PMID:8187643
- Sdcbp: (TS23, RNA in situ) PMID:18346943
- Selenop: (TS23, RNA in situ) PMID:18956332; (TS21, RNA in situ) PMID:18956332; 1 more
- Sema4d: (TS21, RNA in situ) PMID:18799546
- Serpinh1: (TS25, immunohistochemistry) PMID:9880238
- Sfi1: (TS23, RNA in situ) PMID:21267068
- Sfrp1: (TS20, RNA in situ) PMID:16545622; (TS26, RNA in situ) PMID:9853965
- Six2: (TS19, immunohistochemistry) PMID:31862704; (TS24, immunohistochemistry) PMID:31862704; 4 more
- Ski: (TS24, immunohistochemistry) PMID:23537899; (TS22, immunohistochemistry) PMID:23537899
- Slc12a2: (TS22, RNA in situ) PMID:16814616
- Slc16a1: (TS21, immunohistochemistry) PMID:41673303
- Slc1a7: (TS23, RNA in situ) PMID:18346943
- Slit2 (slit guidance ligand 2): (TS22, RNA in situ) PMID:10349621; (TS20, RNA in situ) PMID:10349621; 1 more
- Slit3: (TS21, RNA in situ) PMID:14550534
- Smad1: (TS20, immunohistochemistry) PMID:15342483; (TS21, immunohistochemistry) PMID:15342483
- Smad2: (TS21, immunohistochemistry) PMID:15342483; (TS20, immunohistochemistry) PMID:15342483
- Smad3: (TS24, immunohistochemistry) PMID:23537899; (TS23, RNA in situ) PMID:14656760; 1 more
- Smad4: (TS23, RNA in situ) PMID:14656760
- Smad5: (TS23, RNA in situ) PMID:14656760
- Smad6: (TS23, RNA in situ) PMID:14656760
- Smad7 (SMAD family member 7): (TS23, RNA in situ) PMID:14656760
- Smad9: (TS23, RNA in situ) PMID:14656760
- Smarcad1: (TS23, RNA in situ) PMID:1489724; (TS26, RNA in situ) PMID:1489724
- Smarcd1: (TS23, RNA in situ) PMID:18346943
- Snai1: (TS20, RNA in situ) PMID:1483390
- Snap91: (TS23, RNA in situ) PMID:18346943
- Sod1: (TS22, RNA in situ) PMID:17786570; (TS21, RNA in situ) PMID:17786570
- Sox11: (TS21, RNA in situ) PMID:9337129; (TS23, RNA in situ) PMID:18403418
- Sox12: (TS23, RNA in situ) PMID:18403418
- Sox4: (TS23, RNA in situ) PMID:18403418
- Srgap1: (TS21, RNA in situ) PMID:26026792; (TS19, knock-in reporter) PMID:26026792; 1 more
- Stc1: (TS19, RNA in situ) PMID:11146507; (TS19, immunohistochemistry) PMID:11146507
- Stip1: (TS22, immunohistochemistry) PMID:19760599
- Stx2: (TS25, RNA in situ) PMID:10469351
- Stx4a: (TS25, RNA in situ) PMID:10469351
- Stx5a: (TS25, RNA in situ) PMID:10469351
- Stxbp2: (TS25, RNA in situ) PMID:8774707
- Sulf2: (TS22, RNA in situ) PMID:20503373
- Svep1: (TS24, immunohistochemistry) PMID:22654117
- Tcf21: (TS20, RNA in situ) PMID:9545521; (TS24, RNA in situ) PMID:9507058; 3 more
- Tcf7: (TS22, RNA in situ) PMID:8223271
- Tgfb1: (TS23, RNA in situ) PMID:14656760; (TS25, immunohistochemistry) PMID:1955457; 1 more
- Tgfb1i1: (TS22, RNA in situ) PMID:11437454
- Tgfb2: (TS25, immunohistochemistry) PMID:1955457
- Tgfb3: (TS25, immunohistochemistry) PMID:1955457
- Tgfbi: (TS21, RNA in situ) PMID:10913330; (TS23, RNA in situ) PMID:10913330; 1 more
- Tgfbr2: (TS23, RNA in situ) PMID:8541216; (TS21, RNA in situ) PMID:8541216
- Tia1: (TS26, RNA in situ) PMID:8759725; (TS24, RNA in situ) PMID:8759725
- Timp2: (TS20, RNA in situ) PMID:9325265
- Tm4sf5: (TS23, RNA in situ) PMID:21267068
- Tnc: (TS24, immunohistochemistry) PMID:2440899
- Traf7: (TS21, immunohistochemistry) PMID:40650197; (TS23, immunohistochemistry) PMID:40650197
- Trib1: (TS21, RNA in situ) PMID:18593568
- Trim37: (TS22, RNA in situ) PMID:11578880
- Trp53 (transformation related protein 53): (TS21, RNA in situ) PMID:21420949; (TS20, RNA in situ) PMID:21420949
- Trps1 (transcriptional repressor GATA binding 1): (TS22, RNA in situ) PMID:14516672
- Tsc22d1: (TS21, RNA in situ) PMID:10473130
- Ube2k: (TS23, immunohistochemistry) PMID:35216141; (TS21, immunohistochemistry) PMID:35216141
- Uchl1: (TS22, RNA in situ) PMID:24123561
- Uncx: (TS20, RNA in situ) PMID:9286595
- Vangl2: (TS23, immunohistochemistry) PMID:40101650; (TS21, immunohistochemistry) PMID:40101650; 1 more
- Vasn: (TS20, knock-in reporter) PMID:22426063
- Vdr: (TS25, immunohistochemistry) PMID:7573491; (TS23, immunohistochemistry) PMID:7573491; 1 more
- Vegfa: (TS22, knock-in reporter) PMID:10433823
- Vegfc: (TS20, RNA in situ) PMID:9012504
- Vtn (vitronectin): (TS22, immunohistochemistry) PMID:19760599
- Wls: (TS22, immunohistochemistry) PMID:20549736; (TS22, RNA in situ) PMID:20549736
- Wnt2b: (TS19, RNA in situ) PMID:11507767
- Wnt4: (TS25, RNA in situ) PMID:12475749; (TS22, RNA in situ) PMID:8951078; 2 more
- Wt1: (TS22, RNA in situ) PMID:15342483; (TS23, immunohistochemistry) PMID:17615577; 10 more
- Ywhae: (TS21, RNA in situ) PMID:7750640; (TS23, RNA in situ) PMID:7750640
